Transcription factor: MESP1 (mesoderm posterior bHLH transcription factor 1)
Species: Homo sapiens
Database: ChEA3 tissue library, retina
Content: genes co-expressed with the factor in samples of this tissue

Co-expressed genes (300):
DPM3, SDHAF1, NAA38, BORCS6, NDUFS6, COMTD1, BCKDHA, ZNF787, FBXL15, POLR2I, TMEM160, CCDC12, SAXO5, NR2F6, MRPL53, IFI27L2, C1orf122, ATP5IF1, ATP6V0B, SPAG7, C19orf81, LCMT2, DDRGK1, CHCHD10, UQCRQ,
MRPL34, NDUFS8, UQCC3, NRTN, DDT, LIN7B, UBE2M, RPS19BP1, RPP25, NDUFB10, MACROD1, ABHD8, DHRS13, COX17, COPS9, AIP, RTBDN, PRADC1, TRAC, MRPL41, YJU2, RDH8, NDUFB7, HAGH, ALKBH7,
TECR, CLTB, WDR83, COX5A, TIMM17B, OXLD1, C1orf35, NRN1L, FLYWCH2, NDUFS7, TFPT, GNG13, CBX4, SMIM29, CLMB, SCAND1, EDF1, CLCNKA, RANGRF, MRPS7, INAFM1, MRPL55, MT3, UQCRH, DCXR,
DRD4, COX5B, SEPTIN1, STUB1, MZT2B, CCDC124, MRPL43, ZNF467, MOB2, NUDC, OVCA2, ATP5ME, YPEL3, LAGE3, SPINK4, ROMO1, COX14, BAG1, POLE4, CHCHD2, DTNBP1, PIERCE1, TRAJ49, AMACR, PRDX2,
TMEM11, UQCR11, NUDT16L1, MARCHF9, MPC2, C1QL1, WDR54, PCSK1N, ZNF385A, CFC1, LKAAEAR1, COX4I1, POP7, DEDD2, STRA13, TMEM203, GRINA, MIF, ALOX12B, AJM1, KDF1, LHPP, PINK1, SNCB, AK1,
RPS15, CDIPTOSP, PIN1, PMVK, HCST, CALY, NDUFB9, ACOT13, AURKAIP1, EML2, RP11-195F19.5, PRRT1, SNAPC5, NR1D1, COX7A1, IDH3G, OCEL1, MYL4, C19orf53, FAU, C15orf61, ESPN, TRIR, ATP5MC1, B4GAT1,
ROGDI, PEX39, NME1, VDAC1, CDK5R2, ATP6V0C, MEA1, PIAS4, DHPS, NDUFAF3, BLOC1S1, DBP, GP1BB, GNAZ, ANTKMT, OPN1MW2, HIRIP3, SPEF1, AVPI1, MAP4K1, FXR2, CDIP1, RTP5, PPP1R7, ZER1,
APOO, KAT5, WBP2, LRRC73, ZNF771, RABAC1, SMIM45, NDUFAB1, TUSC2, STAC2, SURF2, EMC6, ANKRD33, FEV, MTATP6P1, PAQR4, MRPL57, BACC1, BOLA2B, MRPL20, ZNF653, TCEA2, BBOF1, FIMP1, RASL10B,
SLN, BAD, PLEKHB1, RNF187, ABHD17C, SPCS1, DEFB119, MORN5, STS, VPS51, LBHD1, HPCA, OR13J1, FAM120B, GUK1, NME3, NDUFB3, REEP6, H4C16, SLC25A22, CFAP77, MTLN, NDUFV2, NDUFS2, IFI6,
ATP5F1D, RTN4RL1, RP11-358N4.3, TRNP1, KRI1, LRRC47, CHMP2A, KAT7, RAB3A, NDUFA11, SPSB3, GABARAPL2, AP2A2, NEURL1, MAP1LC3A, TUBA4A, VOPP1, OSBP2, ANKRD34A, ATP5PF, COX10, CTC-487M23.8, HSPB6, TRMT112, ADIPOR1,
ARID5A, MSL3B, GPI, IMP3, CIPC, VPS37C, SPACA9, PFKP, SLC25A4, ASPDH, CPNE6, IDI2, SMDT1, PARD6A, C1QL2, RAB4B, SLC32A1, GUCA1C, TAFA3, FBXW4, ARL2, HCN1, DYM, DPCD, SDHA,
WNK2, SOX15, LPCAT1, USP2, NFKBIL1, KLF16, PDXP, KHK, PDAP1, NICOL1, TMEM138, AANAT, YBX3, MICOS13, PDE6G, BRD3OS, TCEAL6, NOP53, ADRB1, MLST8, ABHD6, PYM1, NCF1C, UBE2QL1, LENG1
